Gene set: endothelial cell chemotaxis
Species: Homo sapiens
Database: Harmonizome dataset GO Biological Process Annotations 2023
Description: The directed movement of an endothelial cell guided by a specific chemical concentration gradient. Movement may be towards a higher concentration (positive chemotaxis) or towards a lower concentration (negative chemotaxis). (Gene Ontology, GO_0035767)
Link: http://amigo.geneontology.org/amigo/term/GO_0035767
Set type: biological process
Association: gene-biological process associations from curated gene annotations
Measurement: association by literature curation

Genes (9):
- CCN3 (cellular communication network factor 3)
- CORO1B (coronin 1B)
- CXCL13 (C-X-C motif chemokine ligand 13)
- EGR3 (early growth response 3)
- NELL1 (neural EGFL like 1)
- NR4A1 (nuclear receptor subfamily 4 group A member 1)
- RAB13 (RAB13, member RAS oncogene family)
- TNFRSF25 (TNF receptor superfamily member 25)
- VEGFA (vascular endothelial growth factor A)
